Organism: Bos taurus
Source: Gene Ontology annotations
Aspect: biological process
Evidence codes: IEA electronic annotation; ISS sequence or structural similarity

Genes annotated directly (4):
- CCND1 (cyclin D1): involved in, ISS
- RFWD3 (ring finger and WD repeat domain 3): involved in, IEA
- SDE2 (SDE2 telomere maintenance homolog): involved in, IEA
- WAC (WW domain containing adaptor with coiled-coil): involved in, IEA

GO term: mitotic G1 DNA damage checkpoint signaling
A signal transduction process that contributes to a mitotic cell cycle G1/S transition DNA damage checkpoint.
Identifier: GO:0031571
Synonyms: intracellular signal transduction involved in G1 DNA damage checkpoint; intracellular signal transduction involved in G1/S DNA damage checkpoint; intracellular signal transduction pathway involved in G1 DNA damage checkpoint; intracellular signal transduction pathway involved in G1/S DNA damage checkpoint; intracellular signaling cascade involved in G1 DNA damage checkpoint; intracellular signaling cascade involved in G1/S DNA damage checkpoint
Parent terms: is a mitotic DNA damage checkpoint signaling; is a mitotic G1/S transition checkpoint signaling
